NTN4 (Homo sapiens): relations recorded in curated interaction databases

NTN4 interacts with ADAMTSL4 (IntAct/BioGRID) [PMID 16189514]; CASK (IntAct/BioGRID) [PMID 32296183]; CDKN1A (BioGRID) [PMID 23443559]; CYSRT1 (IntAct/BioGRID) [PMID 32296183]; DCC (IntAct/DIP) [PMID 19721007]; ENO1 (BioGRID) [PMID 22658674]; HNF4A (BIND) [PMID 14988562]; HOXA1 (IntAct/BioGRID) [PMID 32296183]; KPRP (IntAct/BioGRID) [PMID 32296183]; KRTAP10-8 (IntAct/BioGRID) [PMID 32296183]; KRTAP21-2 (IntAct/BioGRID) [PMID 32296183]; KRTAP5-9 (IntAct/BioGRID) [PMID 21516116, 25416956, 32296183]; LCE1C (IntAct/BioGRID) [PMID 32296183]; MEOX2 (BioGRID) [PMID 32296183]; MOV10 (BioGRID) [PMID 22658674]; NBPF19 (BioGRID) [PMID 32296183]; NEO1 (IntAct/DIP) [PMID 18719102]; NOTCH2NLA (BioGRID) [PMID 32296183]; NOTCH2NLC (IntAct) [PMID 32296183]; NXF1 (BioGRID) [PMID 22658674]; PECAM1 (IntAct) [PMID 32814053]; PLSCR1 (IntAct/BioGRID) [PMID 16189514]; SHMT2 (BioGRID) [PMID 22658674].